GO term: U2-type spliceosomal complex
Species: Candida albicans SC5314
Database: Gene Ontology annotations
Description: Any spliceosomal complex that forms during the splicing of a messenger RNA primary transcript to excise an intron that has canonical consensus sequences near the 5' and 3' ends.
Identifier: GO:0005684
Synonyms: major (U2-type) spliceosomal complex; major spliceosomal complex
Parent terms: is a spliceosomal complex
Child terms with annotated genes: commitment complex (8); U2-type prespliceosome (13); U2-type catalytic step 1 spliceosome (4); U2-type catalytic step 2 spliceosome (5); U2-type post-mRNA release spliceosomal complex (2); U2-type post-spliceosomal complex (1)
Aspect: cellular component
Evidence codes: IBA biological aspect of ancestor; IEA electronic annotation

Genes annotated directly (6):
- BUD31 (U2 snRNP complex subunit): part of, IEA
- CAALFM_C200280CA (U2-type spliceosomal complex subunit): part of, IBA
- CAALFM_C300100WA (mRNA splicing protein): part of, IEA
- CAALFM_C301560WA (DEAH-box ATP-dependent RNA helicase): part of, IEA
- CAALFM_C603910CA (U2 snRNP complex subunit): part of, IEA; IBA
- CAALFM_CR10060WA (U2 snRNP complex subunit): part of, IBA

Further genes annotated to more specific terms (25):
CAALFM_C104990CA EXM2 PRP11 PRP19 CAALFM_C403150WA ISY1 SNP1 MUD2 PRP39 SMD1 SYF1 CAALFM_C111280WA SMB1 CAALFM_C102900CA LSM7 SNU114 SMD3 CAALFM_C401280CA PRP42 CAALFM_C210810WA PRP40 CAALFM_C303330CA SMX2 CR_03190C_A PRP18
